microRNA set: GO0008628 hormone mediated apoptotic signaling pathway
Species: Homo sapiens
Database: miEAA, miRWalk GO mature

microRNAs (2):
hsa-miR-335-5p, hsa-miR-142-3p
